Organism: Homo sapiens
Source: Harmonizome dataset HMDB Metabolites of Enzymes
Set type: metabolite
Association: protein-metabolite associations by manual literature curation
Measurement: association by literature curation

Genes (34):
APOA1, APOA4, APOA5, APOB, APOC3, APOE, CD36, CEL, CES1, CETP, CPT1A, CPT1B, CPT2, DGAT1, DGAT2, LIPA, LIPC, LIPE, LIPF, LIPG, LPL, MGLL, MOGAT1, MOGAT2, MOGAT3,
MTTP, P4HB, PLB1, PNLIP, PNLIPRP1, PNLIPRP2, PNPLA3, PNPLA4, SLC27A1

Set: TG(16:1(9Z)/18:1(11Z)/20:2n6)
Link: http://www.hmdb.ca/metabolites/HMDB48620
